Organism: Homo sapiens
Source: Enrichr library CCLE Proteomics 2020
Set type: proteins with high abundance in a cell line or tissue by mass spectrometry
Resource: https://portals.broadinstitute.org/ccle

Genes (368):
ABHD6, ACADVL, ACOT1, ACOT4, ACOT9, ACTN1, ACTN2, ACTN4, ACTR8, ADARB1, AFAP1L2, AGPAT2, AIF1L, ALG11, ANAPC2, ANGEL1, ANKK1, ANKRD40, ANO1, APOBEC3A, APOBEC3B, APOBEC3C, APOBEC3F, APOBEC3G, AQR,
ARG2, ARHGAP11A, ARL15, ATL1, ATP1B3, ATR, ATRIP, ATRX, ATXN7L1, AURKB, B3GLCT, B3GNT1, BAZ1B, BBS7, BCAS2, BCL2L1, BEND3, BIRC5, C14orf119, C1QBP, C2CD3, CACTIN, CADM4, CAPN8, CBX1,
CBX3, CBX5, CCDC137, CCDC88C, CCM2, CCNQ, CD2BP2, CD9, CDCA8, CDK19, CDK8, CENPI, CENPL, CENPW, CERS5, CHST12, CKMT2, CLCN2, CLDN11, CLIC5, CLK1, CLPB, CMAS, CMC1, CNNM3,
COQ10A, COQ8B, COX20, COX7B, CRNKL1, CS, CSNK1G2, CST1, CST3, CST4, CST5, CST7, CYCS, CYP24A1, CYP27A1, CYP51A1, DAPK3, DCUN1D3, DEK, DHRS2, DHX30, DHX35, DHX36, DHX8, DOCK9,
DUSP11, DYNC2H1, EED, EFHC1, EFNB1, ENPP4, ENTPD4, ENTPD8, EOLA2, EPC2, EPHB1, EPHB6, ERVMER34-1, ETFRF1, ETS2, EXOSC6, EXOSC8, EXT1, FAAP100, FADS1, FADS3, FAM194C, FAN1, FANCB, FANCL,
FBXO10, FCGRT, FDX1, FGFR1OP2, FGL2, FLCN, FMN2, FXN, G3BP1, GK5, GRWD1, H2BC14, HAUS2, HBEGF, HCCS, HDAC3, HEG1, HMGCS2, HOXB8, HOXD9, HRAS, HS3ST1, HTRA2, HYAL2, ICE2,
IGF2BP2, IGFBP4, IKBKE, INCENP, INO80E, IQGAP2, ISCA2, ITGB5, ITPKA, JADE1, JADE3, KANSL1, KAT2A, KDM6A, KIF20A, KIF4A, KIN, KLHL7, KRAS, L1CAM, L3MBTL2, LIN9, LRCH1, LRWD1, LYRM1,
LYRM4, LZTS1, MAGI1, MED10, MED12, MED14, MED4, MED7, MEN1, METTL17, METTL9, MFSD8, MGAT5, MIA, MIEF1, MIPEP, MIPOL1, MLH3, MOSPD1, MPHOSPH8, MRM3, MRPL10, MRPL21, MRPL4, MRPL49,
MRPS18B, MRPS2, MRPS22, MRPS23, MRPS24, MRPS25, MRPS31, MRPS6, MRPS9, MT-ND5, MUS81, MYBBP1A, MYO1D, MYO1G, MYZAP, NAIP, NAT10, NDUFA9, NDUFV2, NEMP1, NFU1, NGFR, NKD1, NME6, NMNAT3,
NOTUM, NPC2, NRM, NSMCE1, NUDT7, NUP107, NUP160, NXF1, OBSL1, OPA3, ORC5, OXR1, PALD1, PALS2, PAOX, PARL, PCYT1A, PCYT1B, PDCD7, PDHA1, PDHB, PDLIM3, PDS5B, PELP1, PHKA2,
PIGL, PLP2, POLG2, POLR2F, POLR2J, PPDPF, PPFIBP1, PREB, PRELID1, PRF1, PSAPL1, PSG1, PTCD3, PTPN21, PTPRJ, RAB20, RAE1, RFC3, RFLNB, RHOB, RP9, RPL7L1, RPS27L, RPUSD4, RRP1B,
RRP8, RUBCNL, SAA2, SAP30BP, SDHD, SDK1, SERPINE1, SIRT3, SLC16A1, SLC1A5, SLC25A18, SLC25A32, SLC2A1, SLC2A3, SLC38A5, SLC41A2, SLC4A11, SLC5A3, SMARCA1, SMARCD2, SNRNP48, SNRPC, SNX30, SORBS1, SPCS1,
SRD5A1, SRSF4, SSH2, STAG1, STOML2, STXBP5L, SUPT20H, SUSD2, SUV39H1, SUV39H2, SYF2, SYNE3, SYNGR1, TAF1A, TAF1B, TAF5L, TASOR, TEFM, TESK2, TFPT, THAP12, THOC1, THYN1, TICRR, TIMM10B,
TIMM23, TLCD3A, TM6SF1, TMC1, TMEM126B, TMEM129, TMEM160, TMOD1, TOMM5, TOP1MT, TOP2A, TOP3A, TPRN, TRAPPC9, TRIM29, TRIM4, TRIT1, TSPAN5, TWNK, U2AF1, URB1, USP27X, USP39, VKORC1L1, VPS13A,
VWA2, WDR36, WDR48, WDR83, WRAP53, XPC, ZAP70, ZBTB33, ZBTB40, ZDHHC14, ZDHHC5, ZDHHC9, ZFC3H1, ZMYM2, ZNF324, ZNF740, ZNHIT3, ZSCAN21

Gene list: SW480 LARGE INTESTINE TenPx10
